# chondroitin sulfate biosynthetic process

Organism: Danio rerio
Source: FishEnrichr library Phenotype GeneRIF
Set type: genes linked to the term through PubMed papers that mention both

Genes (11):
- fam20b (FAM20B glycosaminoglycan xylosylkinase)
- fosab (Fos proto-oncogene, AP-1 transcription factor subunit b)
- uxs1 (UDP-glucuronate decarboxylase 1)
- chsy1 (chondroitin sulfate synthase 1)
- extl3 (exostosin like glycosyltransferase 3)
- b3gat3 (beta-1,3-glucuronyltransferase 3 (glucuronosyltransferase I))
- dpt (dermatopontin)
- vwa2 (von Willebrand factor A domain containing 2)
- ext2 (exostosin glycosyltransferase 2)
- lum (lumican)
- xylt1 (xylosyltransferase I)
